Gene set: Human rhinovirus A77 3C
Species: Homo sapiens
Database: Enrichr library Virus-Host PPI P-HIPSTer 2020
Set type: human proteins that interact, or are predicted to interact, with a virus or viral protein
Resource: http://phipster.org/

Genes (32):
- ABL1 (ABL proto-oncogene 1, non-receptor tyrosine kinase)
- APP (amyloid beta precursor protein)
- B2M (beta-2-microglobulin)
- BAG3 (BAG cochaperone 3)
- CTRB1 (chymotrypsinogen B1)
- CTRB2 (chymotrypsinogen B2)
- CTRL (chymotrypsin like)
- DIAPH1 (diaphanous related formin 1)
- EGFR (epidermal growth factor receptor)
- ELAVL1 (ELAV like RNA binding protein 1)
- EP300 (EP300 lysine acetyltransferase)
- EVL (Enah/Vasp-like)
- EZR (ezrin)
- F2 (coagulation factor II, thrombin)
- FASLG (Fas ligand)
- FN1 (fibronectin 1)
- FYN (FYN proto-oncogene, Src family tyrosine kinase)
- GRB2 (growth factor receptor bound protein 2)
- HNRNPK (heterogeneous nuclear ribonucleoprotein K)
- ITGA4 (integrin subunit alpha 4)
- LYN (LYN proto-oncogene, Src family tyrosine kinase)
- NCK1 (NCK adaptor protein 1)
- NPM1 (nucleophosmin 1)
- PRSS45P (serine protease 45, pseudogene)
- SRC (SRC proto-oncogene, non-receptor tyrosine kinase)
- SRPK2 (SRSF protein kinase 2)
- STAT1 (signal transducer and activator of transcription 1)
- STAT3 (signal transducer and activator of transcription 3)
- TARS1 (threonyl-tRNA synthetase 1)
- TUBB (tubulin beta class I)
- VARS1 (valyl-tRNA synthetase 1)
- VCAM1 (vascular cell adhesion molecule 1)
